# positive regulation of protein localization to chromosome, telomeric region (GO:1904816)

Organism: Homo sapiens
Source: miEAA, GO Annotations indirect mature

microRNAs (120):
- hsa-miR-6513-3p
- hsa-miR-6727-3p
- hsa-miR-382-5p
- hsa-miR-5690
- hsa-miR-4463
- hsa-miR-6849-3p
- hsa-miR-186-5p
- hsa-miR-369-3p
- hsa-miR-374a-5p
- hsa-miR-155-5p
- hsa-miR-3672
- hsa-miR-6840-3p
- hsa-miR-6732-3p
- hsa-miR-4793-3p
- hsa-miR-377-5p
- hsa-miR-29b-1-5p
- hsa-miR-6074
- hsa-miR-505-3p
- hsa-miR-6807-5p
- hsa-miR-1302
- hsa-miR-6893-5p
- hsa-miR-184
- hsa-miR-4768-3p
- hsa-miR-655-3p
- hsa-miR-5580-3p
- hsa-miR-4433a-3p
- hsa-miR-124-3p
- hsa-miR-1277-5p
- hsa-miR-6851-5p
- hsa-miR-6513-5p
- hsa-miR-4536-5p
- hsa-miR-5692b
- hsa-miR-887-5p
- hsa-miR-6880-5p
- hsa-miR-6808-5p
- hsa-miR-6776-5p
- hsa-miR-4308
- hsa-miR-542-3p
- hsa-miR-4423-5p
- hsa-miR-7977
- hsa-miR-4719
- hsa-miR-4722-3p
- hsa-miR-183-5p
- hsa-miR-1243
- hsa-miR-3714
- hsa-miR-660-3p
- hsa-miR-6514-3p
- hsa-miR-129-5p
- hsa-miR-889-3p
- hsa-miR-890
- hsa-miR-92b-5p
- hsa-miR-1261
- hsa-miR-873-3p
- hsa-miR-3926
- hsa-miR-6086
- hsa-miR-506-3p
- hsa-miR-3910
- hsa-miR-132-3p
- hsa-miR-6894-3p
- hsa-miR-16-5p
- hsa-miR-3133
- hsa-miR-3913-5p
- hsa-miR-8062
- hsa-miR-4257
- hsa-miR-504-5p
- hsa-miR-3116
- hsa-miR-1262
- hsa-miR-374c-5p
- hsa-miR-4279
- hsa-miR-7161-5p
- hsa-miR-7846-3p
- hsa-miR-3190-5p
- hsa-miR-582-3p
- hsa-miR-450a-1-3p
- hsa-miR-4695-5p
- hsa-miR-34b-3p
- hsa-miR-6516-5p
- hsa-miR-340-3p
- hsa-miR-759
- hsa-miR-15b-5p
- hsa-miR-4254
- hsa-miR-648
- hsa-miR-5692c
- hsa-miR-661
- hsa-miR-485-5p
- hsa-miR-26b-5p
- hsa-miR-1976
- hsa-miR-150-3p
- hsa-miR-665
- hsa-miR-122-5p
- hsa-miR-7847-3p
- hsa-miR-4683
- hsa-miR-4786-5p
- hsa-miR-4701-3p
- hsa-miR-513b-5p
- hsa-miR-495-5p
- hsa-miR-548u
- hsa-miR-3691-3p
- hsa-miR-6748-3p
- hsa-miR-4298
- hsa-miR-589-5p
- hsa-miR-6827-3p
- hsa-miR-6884-5p
- hsa-miR-4797-5p
- hsa-miR-3122
- hsa-miR-374b-5p
- hsa-miR-5699-3p
- hsa-miR-940
- hsa-miR-615-3p
- hsa-miR-4421
- hsa-miR-6736-5p
- hsa-miR-6864-3p
- hsa-miR-4252
- hsa-miR-455-3p
- hsa-miR-6499-3p
- hsa-miR-4722-5p
- hsa-miR-342-3p
- hsa-miR-6747-3p
- hsa-miR-5586-3p
- hsa-miR-6742-3p
